Organism: Rattus norvegicus
Source: Gene Ontology annotations
Aspect: molecular function
Evidence codes: IDA direct assay; IEA electronic annotation; ISO sequence orthology

Genes annotated directly (3):
- Slc27a5 (solute carrier family 27 member 5): enables, IDA PMID:12454267; IDA PMID:12951368; IEA; ISO
- Slc27a2 (solute carrier family 27 member 2): enables, IEA
- Slc27a6 (solute carrier family 27 member 6): enables, IEA

GO term: cholate-CoA ligase activity
Catalysis of the reactions: (1) ATP + cholate + CoA = AMP + diphosphate + choloyl-CoA and (2) ATP + (25R)-3alpha,7alpha,12alpha-trihydroxy-5beta-cholestan-26-oate + CoA = AMP + diphosphate + (25R)-3alpha,7alpha,12alpha-trihydroxy-5beta-cholestanoyl-CoA. This reaction is the first step in the conjugation of bile acids with amino acids, converting bile acids into their acyl-CoA thioesters. Chenodeoxycholate, deoxycholate, lithocholate and trihydroxycoprostanoate can also act as substrates.
Identifier: GO:0047747
Synonyms: 3-alpha,7-alpha,12-alpha-trihydroxy-5-beta-cholestanate-CoA ligase activity
Parent terms: is a CoA-ligase activity
